# congenital nonspherocytic hemolytic anemia 1

Organism: Rattus norvegicus
Source: Alliance of Genome Resources disease annotations
Evidence codes: IEA electronic annotation

A congenital nonspherocytic hemolytic anemia that has material basis in mutation in the G6PD gene on chromosome Xq28, and is the most common genetic form of chronic and drug-, food-, or infection-induced hemolytic anemia.

Associated genes (1):
- G6pd (glucose-6-phosphate dehydrogenase): implicated via orthology, IEA based on G6PD (Hsa)

Identifier: DOID:0051003
Synonyms: CNSHA1; congenital nonspherocytic hemolytic anemia-1
Parent terms: is a X-linked monogenic disease; is a congenital nonspherocytic hemolytic anemia
